Cell type: Outer radial glia, Brain
Species: Homo sapiens
Database: CellMarker 2.0
Cell Ontology: CL:0000681
Papers: Chromatin and gene-regulatory dynamics of the developing human cerebral cortex at single-cell resolution. Cell 2021 (PMID 34390642)
Tissue: Brain
Condition: normal

Marker genes (2):
- HOPX (HOP homeobox): experiment (PMID 34390642)
- MOXD1 (monooxygenase DBH like 1): experiment (PMID 34390642)
